hsa-miR-518d-3p
Homo sapiens, ENCORI (starBase), predicted sites supported by Argonaute CLIP-seq

Targets (321):
TENM3, H2AZ2, EIF1, AP000944.5, SPRYD3, ATP6V1E1, TPM4, MAPK1, RHOA, FBXO3, BTBD3, ZHX1, MIDEAS, C5orf15, QDPR, DAP3, NR1D2, LTAP1, CREB3L2, NID1, CUX1, HSDL1, PHACTR2, PGM2L1, IFITM3,
UBE2I, PDCD6-AHRR, NUP43, LCLAT1, GIGYF1, TNRC6B, GOLPH3L, PARD6B, ZMIZ1, TMBIM6, SYNGR2, RB1, CALY, ZNF460, AKAP11, TSPO, NSD1, MPZL1, QSER1, CLIC4, NRGN, GOSR1, PTPRU, STARD7, TENT5A,
RICTOR, ADAM19, PIM3, TNKS, TBC1D20, HYOU1, SRSF11, RAB11FIP1, RPS6KA2, LAPTM4B, SPRY1, NIBAN2, SPPL2A, MAP1B, WIPI2, CD59, NACC2, RUNX2, UTP15, UCHL1, APP, ZNF25, HOXC8, HIPK1, MED14,
ZFPM1, MORF4L1, SUMO3, FRAT2, ACVR1B, SYNJ1, SOCS4, ADAMTS1, QKI, KIF11, CDH2, MOCS2, CAMSAP2, GNAI2, HOXA9, ZDHHC21, WNK1, ZNF445, SYT11, PLXNA2, LTBP2, ZNF317, SUN1, WDR26, CHSY1,
ARHGAP23, COL5A1, POLR2M, LAPTM5, WASF3, ACVR2B, CCND1, BCL7A, LCP1, ESRRA, VAPB, GID4, ZER1, FKBP5, SSH2, PDPK1, PPFIA1, AC068831.6, UBE2G1, SATB2, ZNF711, SRPRA, ZCCHC14, ALDH1A3, NAV2,
STUB1, CIPC, ZFP36L1, SMCO4, CDC42EP2, TNS1, NAT10, ACTR2, ACTN4, JUN, HSPA12A, TGOLN2, SOS2, CDCP1, PTPRG, TAB3, ZNF430, TMPPE, AHRR, POSTN, HDHD2, ETNK1, YLPM1, NCAPD3, TP53INP1,
ARRDC3, TIRAP, CLCN5, KLF3, FOXK1, ZFAND6, HK1, EIF4H, SPRYD7, WTAP, KPNA1, CSRP1, ANK3, GNG12, MBP, HMGB1, AC012254.2, CHMP4B, HS6ST2, TOR1B, ATXN7L1, CBS, STX17, STK4, DAG1,
INSR, EXOSC3, TGFBR3, MAPK1IP1L, SLC22A23, NRP2, METTL21A, FRMD4A, RANBP9, ST3GAL2, IRAK2, TSN, SH3PXD2B, SMIM30, CDK2AP1, LRP3, CTDSP2, GLCCI1, RCOR1, YAP1, RCC2, CDH13, MAST3, CCND2, SETX,
MAP7D2, FEZ1, PSME3, PSAP, ERLEC1, ARPC2, TBC1D2B, DDX6, NDRG3, ICMT, DCUN1D1, SYNPO2L, EIF2S1, RAC1, BACE2, CCDC6, OGT, PGRMC1, EGR1, YWHAG, RBBP8, RBM8A, ZBTB7A, FSTL4, CHD1,
PALM2AKAP2, PIGQ, METTL2A, AP1G1, PACS1, TP53, NKX2-2, FLCN, TRIM44, CCNL2, APOD, PRC1, SREK1IP1, CAV1, UPF1, ATG16L1, TACC1, C1orf198, MAFG, BLCAP, E2F3, ERO1A, TICRR, YME1L1, GORASP1,
ZNF106, HAS3, RPS6KA3, IFITM2, GM2A, YTHDF1, FOXC1, FAM43A, ATP2B4, POLE3, HSPG2, APEX2, EIF4EBP2, CPEB4, TBL1X, HOXA3, WDR1, MYADM, ATPAF1, ZNF91, SRRM3, PIP4K2A, TENT5C, CCNQ, AL365205.1,
RRN3, DICER1, MCAM, LATS2, ATP2B2, BCL9L, ZNF264, NAP1L1, REPIN1, ACVR2A, TBC1D10B, SLC39A9, FRMD6, CBFB, MYPN, ATXN7L3, RTF2, SEPTIN11, TOMM6, ETS1, NCEH1, LDLR, CDKN2B, SEMA4D, MEF2D,
MLLT10, KLHDC10, TOLLIP, SSH1, ADAT2, UBL5, DPP6, VGLL4, TCF3, HIC2, EDN1, WASF2, RAB8B, SIRPA, ZNF282, HADH, BIRC5, SRP54, AL049629.2, PANK1, MTPN
